# transcription coregulator binding

Organism: Gallus gallus
Source: Gene Ontology annotations
Aspect: molecular function
Evidence codes: IBA biological aspect of ancestor; IEA electronic annotation

Binding to a transcription coregulator, a protein involved in regulation of transcription via protein-protein interactions with transcription factors and other transcription regulatory proteins. Cofactors do not bind DNA directly, but rather mediate protein-protein interactions between regulatory transcription factors and the basal transcription machinery.

Genes annotated directly (2):
- CTBP1 (C-terminal binding protein 1): enables, IBA
- CTBP2 (C-terminal binding protein 2): enables, IBA; IEA

Genes annotated directly: enables, IEA (26):
- CBX3 (chromobox 3)
- CHD4 (chromodomain helicase DNA binding protein 4)
- CHD6 (chromodomain helicase DNA binding protein 6)
- CREB3L4 (cAMP responsive element binding protein 3 like 4)
- CTCF (CCCTC-binding factor)
- CTNNB1 (catenin beta 1)
- EP300 (E1A binding protein p300)
- ESR1 (estrogen receptor 1)
- FOS (Fos proto-oncogene, AP-1 transcription factor subunit)
- FOXP2 (forkhead box P2)
- GATA2 (GATA binding protein 2)
- HAND1 (heart and neural crest derivatives expressed 1)
- HDAC2 (histone deacetylase 2)
- JUND (JunD proto-oncogene, AP-1 transcription factor subunit)
- LHX3 (LIM homeobox 3)
- MYC (v-myc avian myelocytomatosis viral oncogene homolog)
- NR5A1 (nuclear receptor subfamily 5 group A member 1)
- NR5A2 (nuclear receptor subfamily 5 group A member 2)
- PAX6 (paired box 6)
- RFX5 (regulatory factor X5)
- RXRA (retinoid X receptor alpha)
- SMARCA4 (SWI/SNF related, matrix associated, actin dependent regulator of chromatin, subfamily a, member 4)
- SREBF1 (sterol regulatory element binding transcription factor 1)
- TWIST1 (twist family bHLH transcription factor 1)
- UBE2I (ubiquitin conjugating enzyme E2 I)
- ZNF618 (zinc finger protein 618)

Further genes annotated to more specific terms (48):
AHR1A, AR, ATF7, BCL6, CCNT2, CDK9, CIT, CREBBP, EED, EHMT1, ELOB, ETS1, GATA1, GATA3, GATA4, GATA6, HDAC1, HDAC3, HIF1A, LCOR, MED1, MTF2, NEK6, NHLH2, NR1D1,
NR4A3, PER2, PER3, PGR, PHF12, POU2F1, RARA, RPL23, RUNX3, SIX3, STAT1, STK36, SUZ12, TCF7L2, TERT, THAP8, VGLL4, ZBTB17, ZBTB32, ZBTB49, ZBTB7A, ZBTB8A, ZNF644

Identifier: GO:0001221
Parent terms: is a transcription factor binding
Child terms with annotated genes: transcription corepressor binding (29); transcription coactivator binding (30)
